Organism: Homo sapiens
Source: Harmonizome dataset Pathway Commons Protein-Protein Interactions
Set type: interacting protein
Association: protein-protein associations from low-throughput or high-throughput protein-protein interaction data
Measurement: association by data aggregation

Genes (580):
ABCB10, ABCD1, ABCD3, ACAD11, ACADVL, ACBD5, ACIN1, ACOT8, ACOX1, ACP1, ACSL1, ACSL3, ACSL4, ACSL5, ACTB, ADAP1, ADD1, ADD3, ADNP, AFG3L2, AHNAK, AIFM1, AIP, AKAP8, AKAP8L,
AKT1, ALDH1B1, ALDH3A2, ANKHD1, AP1B1, AP2B1, AP3S1, APMAP, ARCN1, ARF3, ARF4, ARF5, ARF6, ARFGEF1, ARFGEF2, ARHGAP1, ARHGAP8, ARHGEF2, ARL1, ARL8B, ATAD1, ATAD2, ATAD3A, ATAD3B, ATG16L1,
ATG2B, ATG5, ATP1A1, ATP1B3, ATP2A2, ATP2A3, ATP2B4, ATP5F1A, ATP5F1B, ATP5F1C, ATP5PB, ATP5PO, ATR, AUP1, B3GAT3, B3GNT1, BAG2, BAZ1B, BCAP31, BCLAF1, BDH1, BZW1, BZW2, CAD, CALU,
CANX, CAPRIN1, CAPZA1, CAPZB, CAT, CCDC47, CCNC, CCT2, CCT3, CCT4, CCT5, CCT6A, CCT7, CCT8, CD9, CDH1, CDK1, CDK19, CEBPZ, CEP170, CERS1, CFL1, CHMP2A, CHMP4B, CIP2A,
CLCC1, CLIC1, CLPB, CLPTM1, CLPX, CLTC, CNN2, CNOT1, CNOT9, CNP, COMT, COPA, COPB1, COPB2, CPT1A, CRAT, CSE1L, CSRP2, CSTF1, CTNNB1, CTNND1, CUL3, CYB5R3, CYFIP1, CYP51A1,
CYTH1, CYTH2, CYTH3, DCAF1, DCAF11, DCTN1, DDA1, DDB1, DDOST, DDX20, DDX27, DECR2, DHCR7, DHRS4, DHRS7, DHRS7B, DIAPH1, DICER1, DKC1, DNAJA1, DNAJA2, DNAJA3, DNAJB11, DNAJB12, DNAJB2,
DNAJB6, DNM1L, DNM2, DNTTIP2, DPM1, DPY19L1, DPY19L3, DRG1, DSTN, DTYMK, DUSP23, DYNC1H1, DYNC1I2, DYNC1LI1, DYNC1LI2, DYNC2H1, E2F1, EBNA1BP2, ECH1, ECI2, ECPAS, EHD1, EHD4, EHHADH, EMD,
EPB41L2, EPCAM, EPHX1, ERAP1, ERLIN2, ESYT1, ESYT2, ETHE1, ETV5, FAF2, FANCD2, FANCI, FAR1, FAR2, FASN, FDFT1, FNTA, G3BP1, G6PD, GAN, GAPDH, GCFC2, GCN1, GDPD1, GEMIN2,
GEMIN4, GLUD1, GNPAT, GOLGA2, GOLPH3, GPAT4, GSTK1, H1-10, H3C2, HACD3, HACL1, HADHA, HADHB, HAT1, HAX1, HDAC11, HEATR1, HECTD1, HHIP, HJURP, HLA-A, HLA-B, HLA-C, HLA-H, HM13,
HSD17B12, HSD17B4, HSDL2, HSPA1B, HSPA8, HSPD1, HUWE1, IDH3G, IGF2BP3, IK, IKZF1, IMPDH2, IPO7, IPO8, IQGAP1, IQGAP2, ITGA6, ITGB1, ITGB4, KDM1A, KIF11, KIF5B, KLHDC2, KPNA2, KPNB1,
KRAS, LBR, LDHA, LETM1, LGALS3, LGALS4, LLGL2, LMAN2, LMBR1, LONP2, LPCAT1, LRPPRC, LRRC59, MAIP1, MAP2K2, MAPK1, MARCKSL1, MATR3, MAX, MCCC2, MDM2, MDN1, MED12, MED13, MED13L,
MED14, MED15, MED16, MED17, MED20, MED23, MED24, MED25, MED26, MED27, MED29, MED4, MED8, MED9, MLF2, MOGS, MON2, MSH6, MTCH2, MTDH, MTX1, MX1, MYC, MYCBP2, MYH14,
MYH9, MYO18A, MYO1E, NAA15, NACA, NCLN, NDUFA10, NDUFS2, NDUFS3, NDUFS8, NEDD4L, NEDD8, NIPSNAP1, NIPSNAP2, NLRX1, NOMO1, NOP2, NOP56, NOP58, NSDHL, NSF, NTPCR, NUDT4, NUP133, NUP153,
NUP205, NUP210, NUP85, NUP93, NUP98, OBI1, OSBPL8, PAXBP1, PDCD11, PDS5A, PDZD8, PECR, PES1, PEX1, PEX10, PEX12, PEX13, PEX14, PEX16, PEX19, PEX2, PEX3, PEX5, PEX7, PFKL,
PFKP, PGAM1, PGAM5, PGRMC1, PGRMC2, PHB1, PHGDH, PHIP, PHLDB1, PIGS, PIKFYVE, PITPNB, PKM, PKN2, PLEK2, PLLP, PLS1, PML, PNN, POLR2A, POLR2B, POTEE, PPAN, PPP1CA, PPP6C,
PPP6R1, PPP6R3, PPT1, PRKAR2A, PRKDC, PRKN, PRPF6, PSMC6, PTGES2, PTGR3, PTOV1, PTPN1, PTPN9, PYCR2, RAB11A, RAB14, RAB2A, RAB4A, RAB5B, RAB5C, RAB6A, RAB7A, RAB8A, RABL6, RAC2,
RAD23B, RAI14, RALA, RALB, RAN, RANBP1, RB1, RBBP7, RBM12B-AS1, RBM14, RBM22, RBM28, RBM34, RCN1, RCN2, RCOR2, RDH11, RDH13, REPS1, RFC3, RHEB, RIF1, RPL14, RPL3, RPN1,
RPN2, RRAS, RRP12, RTN4, RUNX1, RUVBL1, SACM1L, SAR1A, SARNP, SCAMP3, SCCPDH, SCFD1, SCO2, SCP2, SEC16A, SEC22B, SEC61A1, SEPTIN11, SEPTIN2, SEPTIN7, SEPTIN9, SF3A1, SF3B2, SFXN1, SGPL1,
SLC25A1, SLC25A24, SLC25A3, SLC25A42, SLC25A5, SLC3A2, SLC7A5, SMC1A, SMC3, SMC4, SMN2, SNAPC4, SNAPIN, SNW1, SNX5, SON, SPAG5, SPTAN1, SPTBN1, SPTLC1, SPTLC2, SQOR, SRP54, SRP68, SRP72,
SRP9, SRPK1, SRPRB, SRRM2, SSRP1, STAG1, STARD10, STT3A, STT3B, STXBP5, SUCLA2, SUGT1, SUMO2, SUMO3, SYNE2, TAF1, TAGLN2, TBC1D15, TBC1D4, TBCD, TCP1, TCP11L1, TFIP11, TFRC, THRAP3,
TIMM50, TLN1, TM9SF4, TMED9, TMEM109, TMEM11, TMEM160, TMEM161A, TMEM33, TMOD2, TMOD3, TMX1, TNPO1, TOMM70, TOR1AIP1, TPD52, TPD52L2, TPM3, TRAFD1, TRAP1, TRIM28, TRIP13, TSPAN8, TTC1, TTC27,
TTC39B, TTF2, TTI1, TUBA1A, TUBA1B, TUBA1C, TUBA4A, TUBB, TUBB2A, TUBB2B, TUBB3, TUBB4A, TUBB4B, TUBB6, TUBB8, TUBG2, TUFM, TYSND1, UBC, UBE2N, UBE3C, UBR5, UCK2, UNC45A, UTP14A,
UTP18, UTP4, UTP6, VAC14, VAT1, VCP, VPS51, VSNL1, VTA1, WDR33, WDR36, WDR74, WRNIP1, XAB2, XPO1, XPO5, XPO7, YBX2, YBX3, YLPM1, YME1L1, YWHAB, YWHAE, YWHAG, YWHAQ,
YWHAZ, ZC3H15, ZFR, ZMYM2, ZNF326

Gene list: AGPS
alkylglycerone phosphate synthase. This gene is a member of the FAD-binding oxidoreductase/transferase type 4 family. It encodes a protein that catalyzes the second step of ether lipid biosynthesis in which acyl-dihydroxyacetonephosphate (DHAP) is converted to alkyl-DHAP by the addition of a long chain alcohol and the removal of a long-chain acid anion. The protein is localized to the inner aspect of the peroxisomal membrane and requires FAD as a cofactor. Mutations in this gene have been associated with rhizomelic chondrodysplasia punctata, type 3 and Zellweger syndrome. [provided by RefSeq, Jul 2008] (NCBI Entrez Gene Database, 8540)
Link: http://www.ncbi.nlm.nih.gov/gene/8540
